# polycystic kidney disease 7

Organism: Mus musculus
Source: Alliance of Genome Resources disease annotations
Evidence codes: IEA electronic annotation

A autosomal dominant polycystic kidney disease characterized by the development of small kidney cysts and renal interstitial fibrosis causing adult-onset progressive loss of kidney function leading to end-stage kidney disease after around 60 years of age that has material basis in heterozygous mutation in the ALG5 gene on chromosome 13q13.

Associated genes (1):
- Alg5 (ALG5 dolichyl-phosphate beta-glucosyltransferase): implicated via orthology, IEA based on ALG5 (Hsa)

Identifier: DOID:0060952
Synonyms: ALG5-RELATED DISORDER; PKD7
Parent terms: is a autosomal dominant polycystic kidney disease
